autosomal dominant cerebral arteriopathy with subcortical infarcts and leukoencephalopathy 2
Xenopus laevis, Alliance of Genome Resources disease annotations

A CADASIL characterized by stroke, transient ischemic attacks, cognitive impairment, dementia, balance impairment, gait disturbance, headaches, and/or seizures associated with early confluent or confluent diffuse white matter hyperintensities that has material basis in heterozygous mutation in the HTRA1 gene on chromosome 10q26.

Identifier: DOID:0111036
Synonyms: autosomal dominant cerebral arteriopathy with subcortical infarcts and leukoencephalopathy type 2; CADASIL 2; CEREBRAL ARTERIOPATHY, AUTOSOMAL DOMINANT, WITH SUBCORTICAL INFARCTS AND LEUKOENCEPHALOPATHY, TYPE 2; CEREBRAL ARTERIOPATHY WITH SUBCORTICAL INFARCTS AND LEUKOENCEPHALOPATHY 2; HTRA1-RELATED AUTOSOMAL DOMINANT CEREBRAL SMALL VESSEL DISEASE
Parent terms: is a autosomal dominant disease; is a CADASIL
Evidence codes: IEA electronic annotation

Associated genes (2):
- htra1.L (htra serine peptidase 1 L homeolog): implicated via orthology, IEA based on HTRA1 (Hsa)
- htra1.S (htra serine peptidase 1 S homeolog): implicated via orthology, IEA based on HTRA1 (Hsa)
